# GW284372X

Organism: Homo sapiens
Source: DSigDB
Evidence: kinase inhibitor profiling, GSK panel

Targets (1):
- EGFR (epidermal growth factor receptor): 13.86% of control activity at 1uM
